# mitotic recombination

Organism: Homo sapiens
Source: Harmonizome dataset GO Biological Process Annotations 2015
Set type: biological process

The exchange, reciprocal or nonreciprocal, of genetic material between one DNA molecule and a homologous region of DNA that occurs during mitotic cell cycles. (Gene Ontology, GO_0006312)

Genes (32):
RFC1, PCNA, POLE2, POLD4, RPA3, APEX1, POLA2, PRIM1, TOP2A, RPA2, RFC4, RFC2, POLD3, SMC5, RFC5, POLA1, LIG1, PRIM2, POLE, DNA2, TEP1, POLD1, ERCC1, RPA1, RFC3,
FEN1, NSMCE2, POLD2, RAD54B, TOP2B, SMC6, RAD51

Link: http://amigo.geneontology.org/amigo/term/GO:0006312
